GO term: pigmentation
Species: Bos taurus
Database: Gene Ontology annotations
Description: The accumulation of pigment in an organism, tissue or cell, either by increased deposition or by increased number of cells.
Identifier: GO:0043473
Parent terms: is a biological_process
Child terms with annotated genes: cellular pigmentation (23); pigment metabolic process involved in pigmentation (1); pigment accumulation (7); developmental pigmentation (19)
Aspect: biological process
Evidence codes: IBA biological aspect of ancestor; IEA electronic annotation; ISS sequence or structural similarity

Genes annotated directly (6):
- TYR (tyrosinase): involved in, IBA; IEA
- KIT (KIT proto-oncogene, receptor tyrosine kinase): involved in, ISS
- BLOC1S3 (biogenesis of lysosomal organelles complex 1 subunit 3): involved in, IEA
- LYST (lysosomal trafficking regulator): involved in, IBA; IEA; ISS
- SNAI2 (snail family transcriptional repressor 2): involved in, IEA
- HPS3 (HPS3 biogenesis of lysosomal organelles complex 2 subunit 1): involved in, IBA

Further genes annotated to more specific terms (31):
APOE, KIF13A, RAB1A, PMEL, CD63, VPS33B, EDNRB, MFSD12, TYRP1, CITED1, MEF2C, AP1G1, HPS4, RAB38, PIKFYVE, BLOC1S6, POMC, RAB11B, DCT, EDNRA, MITF, MREG, ANKRD27, RAB11A, OR51E2,
VPS33A, AP3B1, ADAMTS20, GPR143, RAB32, HPS1
